Organism: Candida parapsilosis CDC317
Source: Gene Ontology annotations
Aspect: molecular function
Evidence codes: IEA electronic annotation

Genes annotated directly: enables, IEA (9):
CHC1, CPAR2_400430, CPAR2_400550, CPAR2_502330, CPAR2_503180, SEC21, SEC26, SEC27, SEH1

Further genes annotated to more specific terms (56):
CPAR2_105600 CPAR2_107090 CPAR2_108950 CPAR2_208930 CPAR2_304170 CPAR2_803420 CPAR2_803700 CSE4 HHF1 HHF22 HHO1 HHT1 HHT2 HHT21 HTA2 HTA3 NUP82 RPL10 RPL10A RPL11 RPL12 RPL13 RPL14 RPL16A RPL18
RPL19A RPL20B RPL21A RPL23A RPL25 RPL27A RPL28 RPL3 RPL32 RPL35 RPL37B RPL38 RPL40B RPL42 RPL43A RPL4B RPL5 RPS1 RPS14B RPS15 RPS16A RPS17B RPS18 RPS20 RPS24
RPS26A RPS30 RPS4A RPS7A TUB1 UBI3

GO term: structural molecule activity
The action of a molecule that contributes to the structural integrity of a complex.
Identifier: GO:0005198
Parent terms: is a molecular_function
Child terms with annotated genes: structural constituent of ribosome (44); structural constituent of cytoskeleton (1); structural constituent of nuclear pore (1); structural constituent of chromatin (10)
